Organism: Xenopus laevis
Source: Gene Ontology annotations
Aspect: molecular function
Evidence codes: IEA electronic annotation

Genes annotated directly (1):
- manba.L (mannosidase, beta A, lysosomal L homeolog): enables, IEA

GO term: beta-mannosidase activity
Catalysis of the hydrolysis of terminal, non-reducing beta-D-mannose residues in beta-D-mannosides.
Identifier: GO:0004567
Parent terms: is a mannosidase activity
